GOLT1A (Homo sapiens): relations recorded in MSigDB transcription factor motif sets

GOLT1A has its expression controlled by GFI1; HIF1A; HNF1A; MEF2A; PAX4; PDX1; STAT1.